# telomeric 3' overhang formation

Organism: Bos taurus
Source: Gene Ontology annotations
Aspect: biological process
Evidence codes: IEA electronic annotation

The formation of the single stranded telomeric 3' overhang, a conserved feature that ranges in length from 12 nt in budding yeast to approximately 500 nt in humans.

Genes annotated directly (3):
- DCLRE1B (DNA cross-link repair 1B): involved in, IEA
- NBN (nibrin): involved in, IEA
- RAD50 (RAD50 double strand break repair protein): involved in, IEA

Identifier: GO:0031860
Synonyms: telomere 3'-end processing
Parent terms: is a DNA strand elongation; part of telomere capping
